GO term: sequence-specific single stranded DNA binding
Species: Sus scrofa
Database: Gene Ontology annotations
Description: Binding to single-stranded DNA of a specific nucleotide composition.
Identifier: GO:0098847
Parent terms: is a single-stranded DNA binding; is a sequence-specific DNA binding
Child terms with annotated genes: single-stranded telomeric DNA binding (15)
Aspect: molecular function
Evidence codes: IEA electronic annotation

Genes annotated directly (1):
- PCBP1 (poly(rC) binding protein 1): enables, IEA

Further genes annotated to more specific terms (15):
- A0A8W4FCQ0
- TERF1 (telomeric repeat binding factor 1)
- RPA1 (replication protein A1)
- A0A8W4FPE7
- STN1 (STN1 subunit of CST complex)
- NABP2 (nucleic acid binding protein 2)
- RAD50 (RAD50 double strand break repair protein)
- POT1 (protection of telomeres 1)
- A0A8W4FJN0
- TERF2 (telomeric repeat binding factor 2)
- CTC1 (CST telomere replication complex component 1)
- HNRNPA1 (heterogeneous nuclear ribonucleoprotein A1)
- A0A8W4FHW6
- F1SA35
- TERF2IP (TERF2 interacting protein)
